Organism: Rattus norvegicus
Source: Gene Ontology annotations
Aspect: cellular component
Evidence codes: IEA electronic annotation; ISO sequence orthology

Genes annotated directly: part of, ISO (13):
Zrsr2, Zcrb1, Snrpgl1, Snrpe, Sf3b4, Snrpg, Snrnp35, Snrnp48, Snrpepl2, Snrpd1, Snrpd3, Pdcd7, Snrnp25

Genes annotated directly: part of, IEA; ISO (10):
- Rnpc3 (RNA-binding region (RNP1, RRM) containing 3)
- Sf3b1 (splicing factor 3b, subunit 1)
- Sf3b2 (splicing factor 3b, subunit 2)
- Sf3b3 (splicing factor 3b, subunit 3)
- Sf3b5 (splicing factor 3b, subunit 5)
- Sf3b6 (splicing factor 3B, subunit 6)
- Snrpb (small nuclear ribonucleoprotein polypeptides B and B1)
- Snrpd2 (small nuclear ribonucleoprotein D2 polypeptide)
- Snrpf (small nuclear ribonucleoprotein polypeptide F)
- Zmat5 (zinc finger, matrin type 5)

GO term: U11/U12 snRNP
A ribonucleoprotein complex that is formed by the association of the U11 and U12 small nuclear ribonucleoproteins.
Identifier: GO:0034693
Synonyms: snRNP U11/U12
Parent terms: is a spliceosomal snRNP complex
